Disease: Turner syndrome
Species: Caenorhabditis elegans
Database: Alliance of Genome Resources disease annotations
Description: A gonadal dysgenesis that is characterized by short stature and early loss of ovarian function resulting from ovarian hypofunction or premature ovarian failure and has material basis in one missing or structurally altered X chromosome.
Identifier: DOID:3491
Synonyms: Bonnevie Ullrich syndrome; Gonadal Dysgenesis, 45,X; gonadal dysgenesis - Turner; karyotype 45, X; Monosomy X; monosomy X syndrome
Parent terms: is a gonadal dysgenesis; is a congenital heart disease; is a syndrome; is a Sex Chromosome Disorders of Sex Development
Evidence codes: IEA electronic annotation

Associated genes (2):
- daf-12 (Nuclear hormone receptor HR3;Nuclear hormone receptor family member daf-12): implicated via orthology, IEA based on VDR (Hsa)
- nhr-48 (Nuclear hormone receptor family member nhr-48;Nuclear receptor domain-containing protein): implicated via orthology, IEA based on VDR (Hsa)
